Organism: Caenorhabditis elegans
Source: WormBase anatomy annotations

Genes expressed here (5):
- egl-18 (Putative transcription factor egl-18): WBPaper00004833
- elt-6 (Transcription factor elt-6): WBPaper00040986; WBPaper00004833
- hcp-3 (Histone H3-like centromeric protein hcp-3): uncertain, WBPaper00005281
- hlh-2 (Helix-loop-helix protein hlh-2): WBPaper00002826
- pes-1 (Forkhead box protein pes-1): WBPaper00001926

Genes expressed here: WBPaper00040986 (18):
C25D7.10, ceh-21, ceh-41, ceh-43, dhhc-10, die-1, egl-27, fkh-4, gadr-1, hmg-1.2, lin-26, moe-3, pbrm-1, R144.3, sdz-28, sma-9, sup-37, T22C8.3

Structure: ABalppppp
embryonic cell
Identifier: WBbt:0006057
Parent terms: is a embryonic cell
